4-nitrophenol 2-monooxygenase activity (GO:0018601)
Homo sapiens, miEAA, GO Annotations indirect mature

microRNAs (4):
hsa-miR-132-3p hsa-miR-335-5p hsa-miR-488-3p hsa-miR-488-5p
